ligament
Danio rerio, Alliance of Genome Resources curated wild-type expression

Portion of connective tissue that is a fibrous band connecting bones or cartilages or supporting an organ.

Identifier: ZFA:0001675
Parent terms: is a portion of connective tissue
Child terms with annotated genes: annular ligament (21); operculohyoid ligament (1); intervertebral ligament (2)
Aspect: zebrafish anatomy

Genes expressed here (3):
- col1a2 (collagen, type I, alpha 2): (Larval:Day 4, RNA in situ) PMID:26876635
- col1a1b (collagen, type I, alpha 1b): (Larval:Day 4, RNA in situ) PMID:26876635
- col1a1a (collagen, type I, alpha 1a): (Larval:Day 4, RNA in situ) PMID:26876635

Further genes annotated to more specific terms (24):
- cndp1 (carnosine dipeptidase 1)
- rrm2 (ribonucleotide reductase M2 polypeptide)
- hgd (homogentisate 1,2-dioxygenase)
- myoc (myocilin)
- cdh5 (cadherin 5)
- nusap1 (nucleolar and spindle associated protein 1)
- mcm7 (minichromosome maintenance complex component 7)
- fabp4a (fatty acid binding protein 4a)
- rpe65a (retinoid isomerohydrolase RPE65 a)
- ccn2b (cellular communication network factor 2b)
- lxn (latexin)
- vim (vimentin)
- fmoda (fibromodulin a)
- phgdh (phosphoglycerate dehydrogenase)
- scxa (scleraxis bHLH transcription factor a)
- hmgb2b (high mobility group box 2b)
- scinla (scinderin like a)
- hmgn2 (high mobility group nucleosomal binding domain 2)
- stmn1a (stathmin 1a)
- si:ch211-251b21.1 (si:ch211-251b21.1)
- tmtops2a (teleost multiple tissue opsin 2a)
- cxcr4b (C-X-C motif chemokine receptor 4b)
- frzb (frizzled related protein)
- ccn2a (cellular communication network factor 2a)
